Organism: Homo sapiens
Source: Probes & Drugs

Targets (5):
- ALOX15 (arachidonate 15-lipoxygenase): biochemical pActivity 4.6
- FBXO3 (F-box protein 3): biochemical pActivity 4.8
- CYP3A4 (cytochrome P450 family 3 subfamily A member 4): biochemical pActivity 4.6
- MAPT (microtubule associated protein tau): biochemical pActivity 4.5
- KDM4E (lysine demethylase 4E): biochemical pActivity 4.9

Compound: DALBERGIONE, 4-METHOXY-4'-HYDROXY-
